steroid inherited metabolic disorder
Danio rerio, Alliance of Genome Resources disease annotations

A lipid metabolism disorder that involves defects in steroid metabolism.

Identifier: DOID:1701
Synonyms: congenital errors of steroid metabolism; inborn errors of steroid metabolism; Steroid Metabolic Diseases, Inborn; steroid metabolism, inborn errors
Parent terms: is a lipid metabolism disorder
Child terms with annotated genes: congenital bile acid synthesis defect (5); congenital adrenal hyperplasia (14); glucocorticoid deficiency 1 (1); cytochrome P450 oxidoreductase deficiency (2); Antley-Bixler syndrome (3); cortisone reductase deficiency (2); MEND syndrome (1); 17-beta hydroxysteroid dehydrogenase 3 deficiency (2); Smith-Lemli-Opitz syndrome (3); X-linked ichthyosis (3); apparent mineralocorticoid excess syndrome (1); Familial Hypercholanemia (3)
Evidence codes: IEA electronic annotation

Associated genes (2):
- hsd17b7 (hydroxysteroid 17-beta dehydrogenase 7): implicated via orthology, IEA based on ERG27 (Sce)
- sc5d (sterol-C5-desaturase): implicated via orthology, IEA based on SC5D (Hsa)

Further genes annotated to more specific terms (36):
abcd3a, h6pd, slc10a1, dhcr7, cyp17a1, cyp21a2, tjp2b, hsd11b1la, hsd3b7, sts, pax6b, amacr, cyp11a1.1, igfals, foxp3a, hsd17b3, foxp3b, tjp2a, hsd3b2, abcd3b, cyp17a2, ebp, pax6a, ren, hsd11b2,
pora, fgfr2, igfbp3, porb, cyp11c1, mc2r, pole, hsd17b4, cyp7b1, star, cyp11a1.2
